DNMT3B (DNA methyltransferase 3 beta) (part 4 of 4)
Homo sapiens, GTRD 20.06

Method: at least one ChIP-seq meta-cluster of the factor in the promoter, -1000 to +100 bp from the transcription start site

Bound genes, continued:
LONP1, SLC20A1, AL355483.3, KIAA1191, TRAPPC6A, DHH-AS1, LINC02449, AVPI1, ENSG00000231468, BANP, NKIRAS1, CD68, SLC39A3, BRF1, KCNB1, DLG4, COG2, ENSG00000224078, CSF2RA, ENSG00000267737, AKAP8L, CR559946.2, NT5M, FRAS1, PLXNB2,
LYSMD1, GLS, LOC105371574, CPNE7, LINC01431, SLC2A14, TMSB4X, MRPL48, ENSG00000188801, MYO1F, MTCH2, STARD3NL, H2AC17, XXYLT1, PCBP1-AS1, RHBDF2, MOCS3, ARIH2, ATP9B, PGBD5, PKN3, CCNG1, NMRK2, AC010536.3, SNRNP40,
HEXA, ITGA5, THOC6, ATP2C1, SAV1, MTDHP1, ADPRS, MYO1C, LEMD2, TPRKBP2, ENSG00000250644, KRT86, TNK1, TMED5, AC009102.2, SNRPFP4, SLC9A3, CAPN10, EPHA2, PAK6-AS1, BCAS2, ANAPC10, ADGRL2, OVOL1-AS1, TMC6,
PPP1CA, TIMM17A, CLEC4C, PASK, MIR153-2, ENSG00000261071, RPS2, ENSG00000279294, RAB11B, HEATR6, DDX39B-AS1, TAF1C, VPS54, ZBTB6, RFT1, ZNF674-AS1, TMED1, ZNF205, NAXE, LY6S-AS1, CKB, PRKG1-AS1, THRAP3, SF3B2, SH3KBP1,
ZNF814, CPXCR1, COPS7A, GARNL3, KCNN1, ENSG00000280248, SECISBP2L, PABPN1, UBE2G1, JOSD2, GAS6, PLXNA3, LRIG2, VIRMA-DT, ERN1, EXOSC10, MED25, MARF1, H2BC18, PKD1P3, ENSG00000248861, C4A, KRT80, NPAP1, ANAPC2,
SCN4A, PPM1M, MIR7-3HG, NEURL1, TRIM59-IFT80, TRMU, MEIS3, SHISA5, U8, PGPEP1, SAE1, TMEM89, ENSG00000279724, TTC32, MIR6894, SRP68, LINC00106, NADK, SULT2B1, ZNF827, ENSG00000126861, LRRC37A3, H2AC12, TDP1, GNRH2,
USP1, ODAD1, NCAPD3, JMJD7, ACOX1, AC093620.1, NCOA5, U2SURP-AS1, DNTTIP2, PAX8-AS1, DHRS2, AC022596.2, SUN2, HEXIM1, SLC35A2, ENSG00000279144, PSMG3, LOC101928965, CHAC1, WRAP73, ANKFY1, ZSCAN16, RN7SL665P, MEF2D, XPOT,
ENSG00000266445, ARHGEF19, PFKFB3-AS1, MYO5C, TSEN15, AC017104.1, TSPAN33, AC002128.1, ITGB4, ZNF337, DUS2, DDX5, GTPBP6, AC005954.2, TMEM161A, STEAP1, AC007881.3, SEMA6B, MAB21L4, ENSG00000173366, LINC01767, ENSG00000224032, STK3, PIK3R3, BICRA,
ENSG00000222439, MICAL3, ESRP2, CYB5R4, ENSG00000270299, MYO9B, NECAP2, SNX17, UBL7-DT, PPP2CA, LINC02078, UGDH-AS1, LHPP, SACK1H, SEC23A-AS1, THAP7, RUSC1, DOT1L, AC106744.1, OSER1, SNORD69, PCNX1, NAGA, ENSG00000280063, MIR769,
CLIP2, RASSF7, SEC24B-AS1, LIPT2, NLRP1, POFUT1, PGGHG, FBXL12, ARPC3, LARP1B, HEXA-AS1, IRF2BP2, RPL13P4, POMGNT1, AC008667.1, SFI1, SRPRA, ENSG00000255182, RAB10, NUMBL, NECTIN2, LMNTD2-AS1, PYROXD1, ENSG00000279198, CLCN6,
AL671710.1, ENSG00000224888, ADCK1, AC010536.2, EXOC8, ENSG00000238045, SCARNA10, DCUN1D2, AL590068.2, ST3GAL3, FBXO21, CLIP3, CUTC, MYL12A, RND3, PES1, KMT5C, PPP2R5D, ENSG00000255085, HSPE1, ENSG00000254855, MECOM, CCNB2, AC000067.1, GNAS,
NECTIN1, CDK9, SLC25A34, AC108462.1, PLS3, MCM4, PDXDC2P-NPIPB14P, SEMA7A, DNASE2, ASPH, PTPRK, UNC45A, MYADM, AC005355.1, ENSG00000233974, LRRC23, ENSG00000254692, ANAPC5, TMEM184A, ABR, LANCL1, MAT2A, MTRFR, DPF2, BEGAIN,
ASPG, THAP3P1, CDK3, SFN, AC098850.2, SKI, ING5, PABPC4-AS1, EIF2B3, ID2-AS1, ZNHIT2, LEMD3, HAUS6, ENSG00000238755, AC133919.2, AC009955.4, ZNF438, COPZ1, CNP, GRAMD2B, XTBD1, TCEA2, VIP, ENSG00000260702, COL22A1,
ZNF142, DDX23, ERMARD, TJP3, LOC124904634, PURA, MRPL17, LEFTY2, ASS1, ENSG00000276675, CNN2, PPP4R3A, CNBD2, ZNF248, FBXL6, RAB37, LMNTD2, CHORDC1, PAPLN, GPAT4, TFEB, ALG9, MYNN, QSOX1, TARDBP,
ENSG00000277108, AC138932.5, GOLGA2, H3C6, HELZ2, ENSG00000279794, UBE2S, Z93930.2, SRRM1, ARL8A, RABL6, RIPOR1, AC009107.1, ZC3H10, RADIL, ALDH1L1, ENSG00000235042, ARHGAP33, RN7SL180P, NEIL3, LTB4R, NDC1, ARHGEF2, IGLJCOR18, NFASC,
TMEM129, C20orf204, CACYBP, FOXN1, MYRF, WSB1, NDUFS8, FLNB-AS1, BAP1, CDKN2B, BBS4, AP005264.1, PITPNM1, EFHC1, TLE2, ENSG00000256925, DARS1-AS1, PRR22, SYK, PAPOLG, NGDN, SUPV3L1, G6PC3, AC118553.1, UBXN1,
PACRG, AL596094.1, PPFIA4, ENSG00000244573, AL356481.3, C7orf25, LOC124906280, ZNF675, TLCD2, AL137796.1, SLC47A1, ZNF2, AMD1, MIR25, PRF1, AL356481.2, CLK1, CORO1B, CD24, TLK2, ENSG00000231113, SPCS3, PTP4A1, CYTH1, PLCXD2,
TMEM161B-DT, PKD1, HMOX2, XRCC5, SLCO5A1, SLC1A6, LOC100288172, RNA5-8SP5, PLEKHG3, DQX1, A2ML1, MIR22HG, ENSG00000232725, TIMM22, POFUT3, ENSG00000256030, FLOT1, CDKL3, MT-RNR1, ENSG00000258917, RNU6-1198P, BIN3, AL022322.2, PLXNB1, ENSG00000272081,
LINC00479, ADORA2A-AS1, DHX8, CD47, MIR4757, ENSG00000260350, UAP1, IER5, WARS2-AS1, ATP6V1G2-DDX39B, ENSG00000225028, SNORD10, TREX1, SRSF1, DNAJC25-GNG10, AC005785.1, SNORD70B, RN7SL525P, KHDC1, CFAP99, AATBC, SNORD86, ENSG00000280121, GPRC5C, H2BC21,
INCENP, AC004895.1, MARCHF6, PUM3, TMEM126A, HSPA5, RN7SL778P, MIR6801, H4C3, ENSG00000254367, ENSG00000218672, CACNA2D2, TMEM205, RPL27A, CCDC88A, TIPARP, HARS2, SF3B4, AC010335.1, NDUFC2, DDA1, OSBPL7, GOT2, SEMA4D, AL583722.4,
ENSG00000281010, NMRAL1, INTS6L, PYGO2, DUTP6, LINC02432, RAD51, LRP1, APH1A, RAB5C, MIR3065, RPL31P14, PGAP2, KNDC1, GNRHR2, CCDC144CP, VANGL1, ZNF436, SSTR5-AS1, RALBP1, RETSAT, ZNF251, GPIHBP1, AC039056.2, ORC2,
B3GNT7, ABCA3, TBC1D10A, WDR36, SEC61A1, IRAK4, ENSG00000248422, CCDC174, CDIN1, SH3YL1, PHB1, HEATR5A, BCLAF1, ENSG00000258790, MIR451B, ZNF285, HDAC10, ZFP3, MT-ND6, MYT1L, ENSG00000256108, AC073578.2, FIBCD1, TXNRD1, RAB8A,
ZNF559, CGRRF1, ARID4A, PAQR4, ARFGAP2, ENSG00000258704, ZNF19, EIF2A, PNPLA8, CIR1P3, PIH1D1, EPC1, CEP76, AP003419.2, SMARCAL1, COA6, P4HB, STAU1, ASTN1, SQSTM1, TIMM29, TXN, KCTD17, AC145207.2, TRPM4,
YIPF1, BOD1L1, LOC107984827, ENSG00000228327, AL592146.1, PYURF, RNVU1-26, SLC49A4, FSD1, KDM2B, GREB1, TAF9, ZNF687-AS1, NUP50-DT, GRIK5, DNAJB4, SPSB4, RPL39, ENSG00000237931, ANK2, NUDCD3, GTPBP2, ENSG00000278181, ENSG00000229947, PIK3R2,
ENSG00000256927, TRMT5, CCDC86, NUCKS1, CSNK2B, LAD1, OAZ1, ENSG00000260778, DNAJC21, PLBD2, KRT89P, ENSG00000280671, MCRIP1, AC008735.4, AC135178.4, HMBS, CCDC61, ENSG00000273137, MTCL2, INTS13, SNHG7, ATR, BRAT1, ENSG00000258186, CBFA2T2,
SORBS1, CASC3, MIR200A, SLC67A1, YTHDF3, SBDSP1, LINC00165, VRK2, IL1A, MLX, ZFAS1, PRKRA, ENSG00000227959, PER2, H2AC4, MAP3K4, RPL30, TIGD7, RFX2, AC005342.1, RC3H2, ENSG00000263126, TOP3A, CAPZA1, RXRA,
SERPINB8, ENSG00000235120, MIR6804, SACK1E, TRIAP1, TRAF3IP2-AS1, H3-3B, FLAD1, ENSG00000131152, SRC, C12orf60, ACOX3, MUC1, ATP2A3, FUBP1, DGCR5-1, AC010327.5, DPY19L4, HMGB1, PEMT, SLC33A1, AC002480.4, ATP8B2, ENSG00000260882, ENSG00000212978,
ZACN, SLC19A1, WHR1, PPP1R3E, ENSG00000272356, SEC31B, FAM86KP, MPDU1-AS1, LINC01257, ZNF784, MIR433, EEF2, CHEK1, AL160006.1, IGSF9, SLC39A13, RNF4, AC114781.2, MFSD1, RANGAP1, ENSG00000251108, TUBGCP3, RAB3GAP1, AC006111.3, ENSG00000232238,
AL121928.1, RNF6, SPRR1B, PRRC2A, RNVU1-27, SNORA56, ENSG00000237301, ZNF3, ENSG00000205971, MIR665, SNORA9B, ENPP3, EYA3, NKD2, ARSB, MRPL20-AS1, STX10, MIR6769A, FHIP1A-DT, MIR3186, KLHL17, HERC3, ENSG00000255432, JMJD6, SMARCAD1-DT,
AC073896.4, RBM4B, NAA15, ZFYVE21, MLF2, GIGYF1, ENSG00000279905, PKD1P5, NCOA2, H2BC26, COL6A1, DNM1P33, SLC25A24, PSMA7, TMEM184B, STRN4, ALAD, PUS7L, HNRNPAB, SEZ6, CINP, URGCP, TOB2, UBTD1, FABP6,
MOV10, ENSG00000262099, DDX24, AC012313.9, ENSG00000224467, KCTD7, LENG8-AS1, SNORA63B, KIAA1958, WDR91, AL353803.2, CHRNB2, KANK2, ZCCHC9, BAG6, UBE2V1P4, GLYR1, ZFAND2A, ATAD2B, TAX1BP1, NFATC1, RNF123, CASC2, LPCAT3, TM4SF1,
ULK1, SUMO2, FXR2, NPPA-AS1, ENSG00000229020, LRSAM1, SCAF11, ENSG00000267125, TUT1, CD22, PDIA5, MYO18A, ENSG00000186940, ZNF425, TOR1AIP2, ENSG00000279937, AC011899.3, PARP1, USP42, EBLN3P, LOC124904154, AC004771.4, GPATCH2L, QSOX2, TCF4,
RPL36P6, AP1G2-AS1, ENSG00000259155, TNS4, ENSG00000261804, SLC7A11-AS1, WIZ, GABRG3, GOLPH3L, POLE3, QRICH2, RBM23, SLC14A2, POLG, ZSCAN16-AS1, RNF130, PDXK, ANGPTL8, AC008635.1, RASL12, MIR4632, ENSG00000257359, NAA40, DAB2IP, PRKDC,
RNA5SP136, ASB10, F3, MCF2L, LMF2, MUC6, SUMF2, RNU1-1, RPS12, ENSG00000249590, HABP2, EIF4A3, SETDB1, COQ8A, ZNF286A, UICLM, ENSG00000279570, FAHD2A, ENSG00000235253, BTG2-DT, ENSG00000280571, HAL, NKTR, IL32, ATPSCKMT,
ZNF169, PTPN9, ENSG00000214815, RPS6, ARHGAP22, OSCAR, PYGB, SEC14L1, ZAP70, SLC9A1, ENSG00000228124, SNORD25, RUVBL1, ELAC2, ENSG00000203709, GLDC, RIC1, SLC25A5, AJ239328.1, IK, PPP2R5E, PTBP3, FBXO31, AC018445.1, EED,
TADA2B, ENSG00000177337, ENSG00000255330, ENSG00000279691, WDR35, SRSF2, SNORA28, RNF223, ENSG00000261202, HLA-B, RNU4ATAC, TTN, ZNF385A, LAMTOR5, UMODL1, NDUFAF3, ENSG00000163156, C1orf122, C3orf38, TATDN1, SPDYA, CADM4, DSG3, SLC38A9, DSTNP2,
RAPGEF2, ENSG00000260156, PML, ENSG00000267303, STK40, EFHB, EP400, ENSG00000279339, POLR3E, AARS1, AC096711.2, SLX9, FBXO41, PCGF1, TRIR, OXA1L, EIF3H, MAN2C1, NAALADL1, ERLEC1, TRAF3, TOPORS, AC020978.1, RNF103-CHMP3, AC027373.1,
SMIM20, CD9, KIF20B, RCC1L, STEAP4, SIN3A, HGS, ADGRB1, AC108865.1, RPL10A, RNA5SP162, AGXT, LZTR1, DAP3, NAV3, SLC6A8, TRUB2, RALGAPB, PHF12, SMG1P1, IFRD2, MYO1B, AC091133.1, RABGAP1, ENSG00000232600,
PITPNM3, C1orf50, AARSD1, LDHA, BRSK2, BFAR, OGDH, SNORD116-4, YRDCP2, CLN8-AS1, MIR6859-1, ZNF569, FOXN3, PSMD11, NUP50, RPS5, CEP250, MIR640, BRPF3, RAI1, ANKHD1, TMEM232, ZNF91, ZNRF2, ENSG00000259031,
AC012676.1, SLC25A39, ABCB6, MFSD2B, CR559946.1, BORCS8, AC093512.1, SLCO4A1-AS1, CHTF8, BECN1, ZNF213-AS1, AC024267.6, TLE5, ABCA7, GALNT9, CRHR1, ABHD13, RN7SL750P, ENSG00000198580, ENSG00000280143, TOP6BL, DNAAF19, ENSG00000230914, XAB2, RNU1-2,
ENSG00000171570, KCTD15, RPLP0, PTTG1IP, UPF1, PELI1, AFAP1, MIR6768, RRP1B, AL137798.1, TPR, AC073476.4, ZNF175, LNCTAM34A, RPL10, PHC2, SIK3, USPL1, UBE2L3, SF3B3, ENSG00000261423, RPL7L1, RAB7A, AC091965.1, AQP7,
DEAF1, ENSG00000228703, ENSG00000259826, TIGD1, FBXO33, MAN1A1, RFC1, Z98885.3, UNC13A, LETMD1, FAM86B3P, ATF6, IPO9, SLC25A25, UQCRC1, POT1, ROBO4, RPS27A, ZNF532, CLEC4OP, LRP2BP, MAP1LC3B, C15orf40, RMI1, ADAP2,
ZNF706, TRIM56, TNFRSF1A, ATP5F1A, ZNF629, SLC45A3, GPSM3, ELAVL1, LARP4B, AC009041.4, SRP19, ENSG00000267157, SEC22C, NDRG1, EDRF1-AS1, MIR4448, HMGXB3, ABLIM1, DDX42, PRDM10, TSLIG3B, ZSCAN32, WNT4, ATP6V0C, IMPA2,
MYO1E, MIR4746, NAP1L4, C19orf33, ENSG00000236325, EIF5A, MIR4482, TUG1, LINC01126, TUBA1B, CASP9, KIAA0753, AC018926.2, AC004477.2, KANSL2, ALCAM, ZDHHC11, TMEM30A-DT, SNORA46, VPS39, RARS2, NCKIPSD, CDK5RAP3, ZBTB17, SNX5,
ELOBP4, KCNIP2-AS1, SHMT2, ENSG00000214106, AC093484.2, ZNF618, DYNLL1, TAGLN, TRNP1, AC134043.2, SRSF5, RIF1, ENSG00000258959, MRM1, SAT1, UGP2, LUC7L3, CPSF3, PLIN4, LNPEP, GORASP1, RBM7, ENSG00000267409, NQO1, RACK1,
SNORD116-19, TXNDC16, RNU6-731P, C14orf119, ZNF133, DNAJC8, KRABD5, ADAMTS4, CCDC24, SLC1A3, CDK16, RPS18P5, ENSG00000244060, KRT16P5, C1QTNF8, RAPGEF6, SERPINB5, CLEC1A, MYOM3, ENSG00000279372, ECI1, ZNF776, RUVBL2, SERPINH1, KCNJ5,
ZCWPW1, C19orf48P, AP1B1, SIPA1, ENSG00000234647, DDRGK1, ENSG00000273249, SSU72-AS1, SNORD9, KATNA1, ENSG00000230882, SMIM26, CRACR2B, PLEKHG2, SRPK3, CRIM1, ENSG00000279259, MIR6770-1, PTS, ENSG00000225447, EPS8L2, AL450306.1, CHADL, MINCR, ENSG00000279187,
CYB561D1, HSPA1A, SOCS1, MPND, ENSG00000215802, ENSG00000226188, MIR4641, CCDC107, ENSG00000260459, EPN2, AQP6, PI4KAP2, NUP107, PTPRA, ENSG00000218226, SLC66A1, RNA5SP85, MIR6792, ZDHHC3, ZNF681, OPRM1, LOC100130548, ENSG00000282774, HMOX1, ARHGAP21,
RPS19, AC004754.1, UBXN11, YARS1, MDH2, RECQL5, TK2, NUDT14, PRMT3, SRSF10, CSTF3-DT, TMEM144, MIR6814, PNP, LAMC3, PSAT1, ZZEF1, MRPL35, TCIRG1, DNHD1, BCL2L11, RTN4IP1, EZR, AC005726.1, OXER1,
LINC01347, SIDT2, TTLL10-AS1, AP001476.1, MYL5, C22orf23, ARF1, HOXA4, SLC39A9, RNU6-1048P, MGAT4B, TMEM210, AD001527.1, ME3, DAXX, ENSG00000264488, LOC101929566, MIR132, GTF3C3, RACK1P1, ENSG00000263934, CPQ, AL357033.1, H2BC12, R3HDM1,
RNU6-323P, RBM12, ENSG00000278144, ADGRD1, AL008733.1, SNX33, PFAS, RORA-AS1, AP3M1, ENSG00000258082, WASHC5, MIER3, AMZ1, FAM99B, TCERG1, DDX31, ADAMTS7P3, MACC1, KCNQ1, MIR339, SYT7, MYO18B, CLIC4, HMGB2, PKMYT1,
MPI, RPL31P52, NORAD, EFNA4, KAT2A, RNU7-27P, KCTD3, AURKB, KIAA1614, MLXIPL, ENSG00000214289, H1-9P, ENSG00000237054, GARS1, KLHL29, SART3, DELE1, ENSG00000259080, SHANK2, BSCL2, TSPEAR, SNORD42B, GTF2H3, CACTIN, HPCAL1,
PSMB7, MIR6719, TAB2, AC120498.6, ADCY3, EPN3, MIR6783, NPM1, ZNF444, FAN1, RNVU1-4, TRMT61B, SCAND1, NFYB, PEX1, RBM47, CCDC88C, QRSL1, ADAM17, AL596202.1, PRKACA, CUX2, ENSG00000232273, RAC2, CNOT8,
ENSG00000250900, ZSCAN30, MEGF8, SLC16A3, GGN, ADGRE3, LOC101927793, PNRC1-DT, FHL1P1, KIAA0319L, ENSG00000164053, RNF215, SH2B1, LINC01582, MIR3187, ENSG00000283208, SNORD118, C19orf47, MYC, ALG12, POLG2, RPL17P39, POC1A, MIR7-3, C9orf78,
CHRNA10, MIR26A2, CRTC2, ENSG00000226472, PSMB10, NR1H2, BORCS7, PSMB3, ERVK3-1, ZNF143-AS1, ENSG00000275400, FAM229B, NFKBIE, KDM3A, LOC286177, FADS1, ENSG00000260927, KLF6, THAP9-AS1, FCMR, INPP5B, DMAP1, NFE2L1, SYVN1, PTPRU,
REXO1, BFSP1, LIMK2, ACOT8, METTL8, MRPL55, NIBAN2, FGF6, MYH10, ZDHHC18, GTF2I, MRPL51, WDR6, STK11IP, LDLRAP1, MPRIP, XDH, LETM1, LOC392787, FLCN, CDC42EP4, AP2A1, ENSG00000213120, SIGIRR, ULK3,
CCNY, GALNT6, AL021878.2, LINC01409, UTP6, ENSG00000227036, RAD9B, AL139286.2, SND1, AC027601.4, ENSG00000278941, SYDE1, TMEM203, ADSS1, GCLC, SHANK2-AS1, SHKBP1, CAPN1, SF3B6, MBP, MIR6862-2, HS1BP3-IT1, SKAP2, CDH4-AS1, ENSG00000274627,
SNRNP200, LSM1, SNORD116-3, MTA2, MATR3, PPAN-P2RY11, STAG1-DT, ENSG00000224897, COX5A, ENSG00000240435, XRN2, ENSG00000258457, CLTC, H4C12, DHX16, PPP4C, ELOVL1, CYREN, ZCCHC4, ENSG00000233885, MIR208B, SORBS3, DNMT1, WEE1, MATCAP1,
STEAP3-AS1, LOC124903523, IGSF9B, AC106782.5, IPO5, ARHGEF16, DPP9, MRPL46, MUC20, ENSG00000228146, HTRA2, CDK2AP1, KRT18P4, ENSG00000244513, RELT, SLC45A4-AS1, SDHAF2, CEP85, MED23, RNF144B, TMEM106A, FITM2, PLK3, FMR1, EIF2B4,
LINC01089, ENSG00000228807, DGAT1, STAT1, HSPB6, ENSG00000235408, CHD3, ENSG00000257379, RPL13, LOC102724178, H2AJ, TBCD, ENSG00000234816, TAF6, IL5RA, ENSG00000239969, KRT17, JDP2, MIR6856, RUNX3, SLC25A6, MRPL12, ARHGAP44, AEBP1, AC245014.3,
CCHCR1, MRPL15, SYMPK, LSR, MGAT5B, AC124276.1, SNORD49A, EPS8, PEBP1, ENSG00000249157, PTPN23, NCOR1, AC010336.1, ZNF334, CAMSAP3, SEMA4F, TRCR1, CYB561, AC034102.3, SREK1, ZNF76, WEE2-AS1, SMLR1, PIP5K1A, NFKBIL1,
LOC105374655, ZNF407-AS1, COX20, MAST1, DPP8, KRT19P2, AGPAT4, C3, ZNF775, ZFR2, CENPQ, FTH1, AC005391.1, ST6GALNAC4, ADCY6, RNU6-1309P, LOC105377329, UBE2J2, PSMF1, TMPRSS6, PPP2R2A, PHC3, MIR4425, NPIPA1, MADD,
AMN1, SUPT16H, CHST5, STAT2, CHPF2, TANAR, CHMP1B, AL132801.1, STAM-DT, ENSG00000278953, AMBP, EIF1AD, KCTD11, CCDC78, KRT19, CALM2, CFAP69, ENSG00000267048, DIS3L2, ZNF594-DT, ITIH4, DHX37, PACC1, KRT18P44, CHCHD5,
AC011445.2, H2AC6, ENSG00000264920, SLTM, NDUFA6-DT, STIMATE, ARMH4, C8orf58, ABCC1, USP15, SLC4A11, MIR3619, RNU6-1322P, ENSG00000279504, ENSG00000261732, DCUN1D4, EEIG1, ENSG00000239602, ENSG00000265233, PNKD, PLEKHA7, OGFOD2, SNORD84, PDCD5, ZNF217,
TBC1D19, ENSG00000213160, MIR6871, DNAJB11, MORF4L2, SLC45A4, LOC101928053, GOT1-DT, CCDC18, EXOSC9, SNX8, ADAD2, PSMD5, LOC124900561, AC010761.3, TRIM39, STARD13, PAQR9-AS1, SLC43A2, TRIM28, LUC7L, MCCC2, NFKB1, VTA1, IL5,
RIPOR3, STARD10, FADS2, PDSS2, SNORD83A, PHLDA3, RPL36P12, EGF, ZNF213, ENSG00000256810, GTF3C1, ENSG00000250731, ACADVL, ZNF329, RPL31, ENSG00000279122, PRDX3, NUFIP1, CCDC102B, AC092800.1, MIR3909, CNNM4, TBL1XR1, MIR6879, SLC7A5,
SLC7A6OS, INO80, H2BC8, PSMD14, CBLL1-AS1, CDK13, ACBD4, AC010271.2, IRF3, PTMA, AL365356.3, ENSG00000257800, AC104758.2, KCNQ2, TPI1, REPIN1, FASTKD2, KRT17P6, ENSG00000279809, LOC124903031, ZNF502, AC104129.1, CHRAC1, CABP2, MT-ATP6,
BPTF, TFAP2A, AC005618.2, MRPS15, FAM240C, DAPK1, RICTOR, KF456478.1, PIGB, FARSA-AS1, CELF1, PFKP, ENSG00000236080, ATG2A, COMMD9, SRSF6, C1QTNF12, NFIX, ARRDC2, SNRPF, SNORA67, MRPL4, MUTYH, AF111169.3, ZNF212,
PDCD2, AC137834.2, RRP1, HIP1R, DPH1, MON2, MTG2, SLCO4A1, FAR2-AS1, PRSS21, COL4A2-AS1, CFAP251, TMEM267, DLGAP1-AS6, DGKD, ENSG00000238266, RNU6-558P, AC005546.1, AL450992.1, MTHFD2L, DCTPP1, CSTBP1, MUC4, PIN1-DT, ALDH16A1,
INF2, CCT4, RNF141, NINL, DNPH1, ENSG00000259546, ANKRD30BL, DYNLRB1, ERH, HAUS7, AGPAT4-IT1, TTI2, ENSG00000270673, AC091153.2, PCNA, TBC1D5, EDRF1, ELL, SLC30A6, PGAM5, TEX14, ENSG00000283515, MICAL2, ZNF786, ATF7,
POLE4, ENSG00000275875, MIR638, COX6C, TRPM5, ENSG00000261606, ENSG00000282034, P2RY11, PSEN1, NUP42, UBE2D3, TMCO6, ENSG00000221184, PTOV1, MIR9-3HG, ENSG00000225365, SNORD36C, COPG1, AP3S2, TMEM95, TNFRSF1B, MIR6826, LINC02583, NR4A2, SRM,
ADGRL1-AS1, TBC1D15, CTNND1, ENSG00000261553, THAP9, ARHGEF17-AS1, TEP1, BPIFB4, ALOX12, RNA5SP60, ANAPC11, AC005696.1, SLC60A2, SLC7A11, PCK1, TNNT3, RPS12P20, TMEM266, FOXO3, GPER1, RPL9, DPF1, ENSG00000130703, CDK2, PLCD1,
QTRT1, NDUFAF1, HNRNPH3, ARL6IP1, ZNF431, MORN1, CLPP, PRKAB1, TRAFD1, VPS11, SHMT1, XKR8, SIKE1, NDUFA11, SAMD13, TTC31, TBC1D26, ANXA1, FTH1P10, ENSG00000218018, ENSG00000184220, IRX4, RNA5SP319, AC025048.1, EIF4A2,
GPR132, AC020908.1, RWDD3, SNORD104, ENSG00000177418, PARAIL, SNORD99, TSC22D1, TNS1, TACC3, RBM28, ISYNA1, AC020913.1, PIPOX, DMAC2, WDR45B, FNTB, ENSG00000120709, CRELD2, PPM1F, OGFOD1, MIR589, ENSG00000269981, TIFAB-AS1, SNORD62A,
ENSG00000279491, TSPAN4, DYRK4, DDX39B, TOLLIP, CCDC9B, COL8A2, MGAT2, TMEM54, GDI1, ENSG00000249212, ENSG00000203546, H3C13, PSPC1, TCIM, ENSG00000255949, SAP25, LRRC14B, DIP2A, AHDC1, CDKN2AIP, POLD3, STOML2, BCRP3, ALDH7A1,
ATP8B1-AS1, RPUSD3, AC108449.1, EDN2, KIFC2, NOP14, AC008735.1, ENSG00000270024, ACAP2, LAPTM4B, PLPPR2, CIDEB, ADAT3, ZBED1, AC124283.3, PPP6R2, TAS1R1, CTBP1-AS, TM7SF2, AC023137.1, POMK, SYTL1, HEATR3, ZYX, SURF6,
ENSG00000237687, USF2, COL20A1, UGDH, AC091271.1, COA3, ATXN2, DBF4B, FKBP4, SLC12A9, KDM2A, MTA1, ZNF621, IGDCC4, EIF2B1, Z98884.1, ERAP1, GTPBP3, KLF4, USP14, ENSG00000259650, NOD1, ENSG00000279930, ENSG00000260051, TSNAX,
NUDCD1, KLHL24, ALDH3A2, PPA1, ATXN7L2, FOSL2, COPS2, ENSG00000177261, CDH2, ZFYVE27, STXBP2, ENSG00000186301, ABCA15P, ARID3B, GGA2, MIR6781, ADGRG3, ZBTB37, EIF2S3, PCGF2, THAP1, MPZL3, LINC02688, AF129075.2, PPP2R3B,
ERCC6L, WDR5B-DT, CPLX2, GTF2A1, NCOA3, AL121672.3, IGLV6-57, VTRNA1-1, TMEM179B, LOC105371789, AC027682.3, ZNF84, FSTL1, LCN6, KCNQ1OT1, SDHAP1, RABGGTA, TCF3, HSPA1B, TDRD12, MRPS24, ING3, CKS2, ZNF235, THADA,
BMP4, WDR55, TTLL3, B4GALNT4, AC010326.3, PLEC, NUP160, UBE2Q1-AS1, NPHP3-ACAD11, ZFTRAF1, YWHAZ, TTYH3, AC092143.2, MIR203A, TUFM, LYPLA2, SNRPD1, ENSG00000282697, OLIG3, PITX1-AS1, POLD2, CITED4, HDAC7, PDCD1, VIM,
ENSG00000280331, AL133410.1, DBT, METTL16, CHI3L1, CHD4, GALK1, ENSG00000279455, MTERF2, ENSG00000271086, BRAP, SNORD48, ENSG00000242686, LINC01007, MIR6511A2, ENSG00000255508, ENSG00000128438, ZNF514, NT5C3A, MCM8-AS1, CDPF1, TSPEAR-AS1, MIR93, RN7SL146P, TRNAU1AP,
ENSG00000276486, OSBPL8, CD55, AC104532.2, METTL13, ZNF558, SRP14, RIN1, TRIP4, GAL, AC007570.1, RN7SL605P, RPL13P5, ADRM1, MAF1, HACD3, SMG9, AC138956.2, SLC29A4, COL18A1-AS2, KDF1, EIF3G, AC109322.1, PFN3, ENSG00000262660,
EMP1, ENSG00000224579, ENSG00000233836, SLC26A2, RPL8P5, ARHGAP4, STX16-NPEPL1, RNU4-40P, QTGAL, ENSG00000279613, NDUFB9, F11R, ZNF263, PIAS4, P3H1, EPM2A-DT, SPEN, PPP2R2D, PLEKHM2, SNORD116-17, LINC02669, GSE1, ENSG00000264772, ENSG00000237590, FAM228B,
TAF10, POLR2E, FGFR4, PCDHB3, RTP5, H2AC7, CAMK2D, RCN1, IMPDH2, ASCC2, MDH1B, AC087289.1, TFIP11, CYFIP2, ENSG00000248979, RPL31P2, RPL17P28, ITFG2-AS1, PAF1, SFXN3, TXN2, RALGDS, HHATL, TUBGCP2, BDH1,
DMTF1, SUB1, DESI2, KIF5B, ENSG00000226419, DNAJC27-AS1, ENSG00000278499, ZNF668, PEX11B, SNRNP27, ST6GALNAC6-1, OAZ2, ENSG00000231466, BEND7, SLBP, PBRM1, ENSG00000261459, SPACA6, PPCS, ENSG00000064489, CERT1, ZNF350, IFT54, GHRHR, ECI2,
RNF32, ENSG00000224616, SIPA1L1, SAXO1, AL451085.1, AC002128.2, LTB4R2, C5orf46, LCN12, E2F4, ENSG00000280440, TIE1, FAM187A, SDAD1, IFT122, LDAF1, EIF2B5, ADAM8, ARID1B, AL133230.1, CACNA1A, SMDT1, AC069213.1, STAM, KEL,
ZNF252P, SLC75A1, HGFAC, NDFIP2-AS1, AC074050.4, LRRC72, GZF1, MED22, BZW1, NUFIP2, AC147067.2, VCL, ENSG00000184068, DNAJC3, SPIN1, MMP17, EOLA1-DT, CYB561A3, DCP1B, AP000919.4, KMT2E, RNVU1-22, MIR1972-1, PTGES2, TCTA,
ENSG00000283602, RCAN1, ZNF785, AC010082.1, LOXL2, IGFBP2, ENSG00000280419, DFFA, IL1RN, APEH, CHD8, HNRNPH1, AL355803.1, TRIM50, AC010132.1, AL139246.1, ENSG00000260475, LINC01451, PGK1, MXD1, B4GALNT3, RNF145, SH3GLB2, ZNF436-AS1, MIR647,
STN1, ENSG00000255198, PTBP1, WDR46, H2AX, CD63, CDK11A, DPH2, MIR4297, ENSG00000274245, ZNF548, BX322557.1, MPST, IKBKB, LDLRAD4, PIP4K2B, EOGT, AC124319.2, CSTF3, SUGP2, RNF103, SNRPA, LYSMD3, PKD1P6-NPIPP1, MAPK10,
RASAL2, ERICH6, MRPL18, TMX1, FUS, AC024909.1, UIMC1, GOSR1, SMARCAD1, CDC50A, CCDC124, DVL1, LDB1, COL7A1, PLEKHJ1, WASH6P, SNORD23, TIMELESS, RTP4, CNNM3, ZG16B, ENSG00000253549, FBXO34-AS1, LRPAP1, N4BP2L2,
LINC00454, PSMD9, BANF1, NEK8, MRPL44, TPM1, SNRNP70, SEC24A, C2, ENSG00000234136, RAB3D, ADAMTS1, ENSG00000240050, ZNF662, UQCRH, TUBA1C, ANKRD13B, RPL22P19, TMEM222, PBK, HDAC4-AS1, HCG18, AC020765.2, UTP14A, THAP4,
MIR4635, SIRT7, CPSF7, OBSCN, ARID1A, KIFC3, MIDEAS, THEMIS2, UCN2, USP9X, AMFR, DSCAM, DHCR24, SOX9, C18orf32, SCEL, PTPRN, VDAC2, ENSG00000243024, ERC1, SYT8, ATAD3A, PXDNL, TPO, CFL1,
RIC3, SLC39A1, ENSG00000207922, MRPS18A, LINC01554, TBL3, TFB1M, AP007216.1, AACS, UBE2J1, AL158835.2, RPH3AL, ANKMY1
